GO term: activation of protein kinase activity
Species: Bos taurus
Database: Gene Ontology annotations
Description: Any process that initiates the activity of an inactive protein kinase.
Identifier: GO:0032147
Parent terms: is a positive regulation of protein kinase activity
Child terms with annotated genes: activation of protein kinase B activity (4); activation of protein kinase C activity (1)
Aspect: biological process
Evidence codes: ISS sequence or structural similarity

Genes annotated directly (1):
- STRADA (STE20 related adaptor alpha): involved in, ISS

Further genes annotated to more specific terms (5):
FGF1, ITGB1BP1, LEP, MT3, PPIA
